Organism: Mus musculus (genes given as human orthologs)
Source: Harmonizome dataset WikiPathways Pathways 2014
Set type: pathway

Genes (116):
- ACTR2 (actin related protein 2)
- ACVR1 (activin A receptor type 1)
- AKT1 (AKT serine/threonine kinase 1)
- AKT2 (AKT serine/threonine kinase 2)
- AKT3 (AKT serine/threonine kinase 3)
- APC (APC regulator of Wnt signaling pathway)
- ARAF (A-Raf proto-oncogene, serine/threonine kinase)
- AXIN1 (axin 1)
- BMP4 (bone morphogenetic protein 4)
- BMPR1A (bone morphogenetic protein receptor type 1A)
- BMPR1B (bone morphogenetic protein receptor type 1B)
- BMPR2 (bone morphogenetic protein receptor type 2)
- BRAF (B-Raf proto-oncogene, serine/threonine kinase)
- CTNNB1 (catenin beta 1)
- DVL1 (dishevelled segment polarity protein 1)
- DVL2 (dishevelled segment polarity protein 2)
- DVL3 (dishevelled segment polarity protein 3)
- EGF (epidermal growth factor)
- EGFR (epidermal growth factor receptor)
- ELK1 (ETS transcription factor ELK1)
- ERAS (ES cell expressed Ras)
- FGF1 (fibroblast growth factor 1)
- FGF10 (fibroblast growth factor 10)
- FGF11 (fibroblast growth factor 11)
- FGF12 (fibroblast growth factor 12)
- FGF13 (fibroblast growth factor 13)
- FGF14 (fibroblast growth factor 14)
- FGF16 (fibroblast growth factor 16)
- FGF17 (fibroblast growth factor 17)
- FGF18 (fibroblast growth factor 18)
- FGF19 (fibroblast growth factor 19)
- FGF2 (fibroblast growth factor 2)
- FGF20 (fibroblast growth factor 20)
- FGF21 (fibroblast growth factor 21)
- FGF22 (fibroblast growth factor 22)
- FGF23 (fibroblast growth factor 23)
- FGF3 (fibroblast growth factor 3)
- FGF4 (fibroblast growth factor 4)
- FGF5 (fibroblast growth factor 5)
- FGF6 (fibroblast growth factor 6)
- FGF7 (fibroblast growth factor 7)
- FGF8 (fibroblast growth factor 8)
- FGF9 (fibroblast growth factor 9)
- FGFR1 (fibroblast growth factor receptor 1)
- FGFR2 (fibroblast growth factor receptor 2)
- FGFR3 (fibroblast growth factor receptor 3)
- FGFR4 (fibroblast growth factor receptor 4)
- FOS (Fos proto-oncogene, AP-1 transcription factor subunit)
- FZD1 (frizzled class receptor 1)
- FZD2 (frizzled class receptor 2)
- FZD3 (frizzled class receptor 3)
- FZD4 (frizzled class receptor 4)
- FZD5 (frizzled class receptor 5)
- FZD6 (frizzled class receptor 6)
- FZD7 (frizzled class receptor 7)
- FZD8 (frizzled class receptor 8)
- FZD9 (frizzled class receptor 9)
- GAB1 (GRB2 associated binding protein 1)
- GRB2 (growth factor receptor bound protein 2)
- GSK3B (glycogen synthase kinase 3 beta)
- HNF1A (HNF1 homeobox A)
- HRAS (HRas proto-oncogene, GTPase)
- IKBKB (inhibitor of nuclear factor kappa B kinase subunit beta)
- IL6ST (interleukin 6 cytokine family signal transducer)
- JAK1 (Janus kinase 1)
- JUN (Jun proto-oncogene, AP-1 transcription factor subunit)
- LIF (LIF interleukin 6 family cytokine)
- LIFR (LIF receptor subunit alpha)
- LRP6 (LDL receptor related protein 6)
- MAP2K1 (mitogen-activated protein kinase kinase 1)
- MAP2K2 (mitogen-activated protein kinase kinase 2)
- MAP2K3 (mitogen-activated protein kinase kinase 3)
- MAP2K5 (mitogen-activated protein kinase kinase 5)
- MAP2K6 (mitogen-activated protein kinase kinase 6)
- MAPK1 (mitogen-activated protein kinase 1)
- MAPK12 (mitogen-activated protein kinase 12)
- MAPK4 (mitogen-activated protein kinase 4)
- MAPK6 (mitogen-activated protein kinase 6)
- MAPK7 (mitogen-activated protein kinase 7)
- MDM2 (MDM2 proto-oncogene)
- MTOR (mechanistic target of rapamycin kinase)
- MYC (MYC proto-oncogene, bHLH transcription factor)
- NOG (noggin)
- PDGFA (platelet derived growth factor subunit A)
- PDGFB (platelet derived growth factor subunit B)
- PDGFRA (platelet derived growth factor receptor alpha)
- PDGFRB (platelet derived growth factor receptor beta)
- PIK3CD (phosphatidylinositol-4,5-bisphosphate 3-kinase catalytic subunit delta)
- PIK3R2 (phosphoinositide-3-kinase regulatory subunit 2)
- PTEN (phosphatase and tensin homolog)
- PTPN11 (protein tyrosine phosphatase non-receptor type 11)
- RAF1 (Raf-1 proto-oncogene, serine/threonine kinase)
- SMAD1 (SMAD family member 1)
- SMAD4 (SMAD family member 4)
- SMAD5 (SMAD family member 5)
- SMAD6 (SMAD family member 6)
- SMAD7 (SMAD family member 7)
- SMAD9 (SMAD family member 9)
- SOS1 (SOS Ras/Rac guanine nucleotide exchange factor 1)
- STAT3 (signal transducer and activator of transcription 3)
- WNT1 (Wnt family member 1)
- WNT10A (Wnt family member 10A)
- WNT10B (Wnt family member 10B)
- WNT11 (Wnt family member 11)
- WNT16 (Wnt family member 16)
- WNT2 (Wnt family member 2)
- WNT2B (Wnt family member 2B)
- WNT3 (Wnt family member 3)
- WNT3A (Wnt family member 3A)
- WNT4 (Wnt family member 4)
- WNT5A (Wnt family member 5A)
- WNT5B (Wnt family member 5B)
- WNT6 (Wnt family member 6)
- WNT7A (Wnt family member 7A)
- WNT7B (Wnt family member 7B)
- WNT9B (Wnt family member 9B)

Set: ESC Pluripotency Pathways(Mus musculus)
Link: http://www.wikipathways.org/instance/WP339_r79831
